GO term: HRI-mediated signaling
Species: Macaca mulatta
Database: Gene Ontology annotations
Description: A series of reactions in which a signal is passed on to downstream proteins within the cell via HRI (also known as EIF2AK1), an intracellular protein kinase that is activated by stress signals, such as heme deficiency, oxidative stress, osmotic shock, mitochondrial dysfunction and heat shock.
Identifier: GO:0140468
Synonyms: EIF2AK1-mediated signaling
Parent terms: is a integrated stress response signaling
Aspect: biological process
Evidence codes: IBA biological aspect of ancestor; IEA electronic annotation

Genes annotated directly (1):
- DELE1 (DAP3 binding cell death enhancer 1): involved in, IBA; IEA

Genes annotated directly: involved in, IEA (7):
EIF2S1, UBR4, OMA1, DDIT3, KCMF1, ATF4, EIF2AK1
